# protein processing

Organism: Escherichia coli K-12
Source: Gene Ontology annotations
Aspect: biological process
Evidence codes: IBA biological aspect of ancestor; IDA direct assay; IEA electronic annotation; IMP mutant phenotype; ISO sequence orthology

Any protein maturation process achieved by the cleavage of a peptide bond or bonds within a protein. Protein maturation is the process leading to the attainment of the full functional capacity of a protein.

Genes annotated directly (7):
- hyaD (putative hydrogenase 1 maturation protease HyaD): acts upstream of or within, IMP PMID:1856178 | involved in, IEA; IBA
- hybD (hydrogenase 2 maturation protease): involved in, IMP PMID:20807532; IDA PMID:26170410; IDA PMID:28539366; IEA; 1 more
- hycI (hydrogenase 3 maturation protease): involved in, IDA PMID:8756471; IBA
- lepB (signal peptidase I): acts upstream of or within, IMP PMID:11511369; IMP PMID:15598653
- panZ (PanD maturation factor): acts upstream of or within, ISO PMID:22497218
- tldD (metalloprotease subunit TldD): acts upstream of or within, IMP PMID:12029038 | involved in, IBA
- tldE (metalloprotease subunit TldE): acts upstream of or within, IMP PMID:12029038 | involved in, IBA

Further genes annotated to more specific terms (3):
iaaA psd panD

Identifier: GO:0016485
Synonyms: protein maturation by peptide bond cleavage; protein maturation by peptide bond hydrolysis
Parent terms: is a proteolysis; is a protein maturation
Child terms with annotated genes: protein autoprocessing (3); zymogen activation (2)
